Organism: Homo sapiens
Source: MSigDB 2026.2.Hs, Human Phenotype Ontology

Members (25):
SLC6A14, TGFB1, CEACAM6, SLC11A1, SCNN1A, CEACAM3, GSTM3, STX1A, SLC26A9, GCLC, HMOX1, KCNN4, RPGR, EDNRA, SCNN1G, IL2RG, CFTR, DCTN4, SCNN1B, SERPINA1, MIF, CLCA4, HFE, CFI, SLC9A3

Gene set: HP_UNUSUAL_HAEMOPHILUS_INFLUENZAE_INFECTION
Unusual Haemophilus influenzae infection. Increased susceptibility to Haemophilus influenzae infections as manifested by recurrent or severe/invasive infection with Haemophilus influenzae, or by Haemophilus influenzae infection occurring in an unusual anatomical location. []
Exact source: HP:5210070
